Organism: Xenopus laevis
Source: Alliance of Genome Resources disease annotations
Evidence codes: IEA electronic annotation

Associated genes (1):
- ferry3.L (FERRY endosomal RAB5 effector complex subunit 3 L homeolog): implicated via orthology, IEA based on FERRY3 (Hsa)

Disease: autosomal recessive intellectual developmental disorder 66
An autosomal recessive intellectual developmental disorder that is characterized by delayed speech development, neuropsychiatric symptoms, and relatively normal life span and that has material basis in homozygous mutation in the C12ORF4 gene on chromosome 12p13.
Identifier: DOID:0081227
Synonyms: INTELLECTUAL DISABILITY, AUTOSOMAL RECESSIVE 66; mental retardation, autosomal recessive 66; MRT66
Parent terms: is a autosomal recessive intellectual developmental disorder
